Organism: Caenorhabditis elegans
Source: Gene Ontology annotations
Aspect: cellular component
Evidence codes: IBA biological aspect of ancestor; ISS sequence or structural similarity

Genes annotated directly (2):
- athp-2 (Bromodomain adjacent to zinc finger domain protein 1A): part of, ISS; IBA
- pole-3 (DNA polymerase epsilon subunit 3): part of, IBA

GO term: CHRAC
An ISWI complex that contains an ATPase subunit of the ISWI family (SNF2H in mammals, Isw2 in S. cerevisiae), an ACF1 homolog, and additional small histone fold subunits (generally two of these, but Xenopus has only one and some additional non-conserved subunits). CHRAC plays roles in the regulation of RNA polymerase II transcription and in DNA replication and repair.
Identifier: GO:0008623
Synonyms: chromatin accessibility complex
Parent terms: is a ISWI-type complex
